# hemoglobin beta binding

Organism: Rattus norvegicus
Source: Gene Ontology annotations
Aspect: molecular function
Evidence codes: IDA direct assay

Binding to a hemoglobin beta chain.

Genes annotated directly (1):
- Hbb-b1 (hemoglobin, beta adult major chain): enables, IDA PMID:242324

Identifier: GO:0031722
Parent terms: is a hemoglobin binding
